# MAP kinase activity

Organism: Macaca mulatta
Source: Gene Ontology annotations
Aspect: molecular function
Evidence codes: IEA electronic annotation

Catalysis of the reaction: protein + ATP = protein phosphate + ADP. This reaction is the phosphorylation of proteins. Mitogen-activated protein kinase; a family of protein kinases that perform a crucial step in relaying signals from the plasma membrane to the nucleus. They are activated by a wide range of proliferation- or differentiation-inducing signals; activation is strong with agonists such as polypeptide growth factors and tumor-promoting phorbol esters, but weak (in most cell backgrounds) by stress stimuli.

Genes annotated directly: enables, IEA (15):
- MAPK6 (mitogen-activated protein kinase 6)
- MAPK7 (mitogen-activated protein kinase 7)
- MAPK3 (mitogen-activated protein kinase 3)
- NLK (nemo like kinase)
- MAPK10 (mitogen-activated protein kinase 10)
- MAPK8 (mitogen-activated protein kinase 8)
- MAPK14 (mitogen-activated protein kinase 14)
- MAPK12 (mitogen-activated protein kinase 12)
- MAPK11 (mitogen-activated protein kinase 11)
- MAPK15 (mitogen-activated protein kinase 15)
- MAPK13 (mitogen-activated protein kinase 13)
- MAPK4 (mitogen-activated protein kinase 4)
- MAPK9 (mitogen-activated protein kinase 9)
- MAPK1 (mitogen-activated protein kinase 1)
- MAP3K7 (mitogen-activated protein kinase kinase kinase 7)

Identifier: GO:0004707
Synonyms: ERK1; mitogen activated kinase activity
Parent terms: is a protein serine/threonine kinase activity
Child terms with annotated genes: JUN kinase activity (3)
